# NOC3L

Organism: Homo sapiens
Source: Enrichr library Enrichr Submissions TF-Gene Coocurrence
Set type: genes that most often occur with a transcription factor in gene lists submitted by users
Resource: http://amp.pharm.mssm.edu/Enrichr

Genes (299):
ABCE1, AMD1, ANLN, ASNS, ASPM, ATAD2, ATIC, AURKB, BAZ1A, BHLHE40, BMS1, BOP1, BRIX1, BYSL, BZW2, C1QBP, CCDC86, CCNA2, CCNB1, CCND1, CCT2, CCT3, CCT4, CCT5, CCT6A,
CCT7, CDC20, CDC6, CDCA7, CDK1, CEBPZ, CELSR1, CENPE, CEP55, CHD1, CHORDC1, CISD2, CKS2, CMSS1, CSE1L, CTDSP2, CTPS1, DDIT4, DDR2, DDX10, DDX18, DDX21, DDX27, DDX39A, DDX47,
DDX56, DEK, DHX15, DHX9, DIMT1, DKC1, DLGAP5, DNAJA1, DNMT1, DNTTIP2, DTL, DUSP5, DUSP6, EBNA1BP2, ECT2, EEF1E1, EGR1, EIF2S1, EIF2S2, EIF3A, EIF4A1, ENO1, EPRS1, ESF1, ETF1,
EXOSC2, FABP5, FBL, FEN1, FLNB, FTSJ3, G3BP1, GAR1, GARS1, GART, GEMIN5, GMNN, GNL2, GNL3, GPATCH4, GRWD1, GTPBP4, HEATR1, HELLS, HMGB2, HMMR, HNRNPAB, HNRNPU, HOOK2, HSP90AA1,
HSP90AB1, HSPA4, HSPA8, HSPA9, HSPD1, HSPE1, HSPH1, IARS1, IFRD2, IMP4, IMPDH2, IPO5, IPO7, JUN, KIF11, KIF20B, KPNA2, KPNB1, KRR1, LBR, LIMA1, LMNB1, LRIG1, LRPPRC, LTV1,
LYAR, MAD2L1, MAK16, MAT2A, MCM10, MCM2, MCM3, MCM4, MCM5, MCM6, MCM7, MDN1, MELK, MKI67, MPHOSPH10, MRPL3, MRPS12, MRPS7, MRTO4, MSH6, MTHFD1, MTHFD2, MYBBP1A, MYC, NAA15,
NAMPT, NAP1L1, NARS1, NAT10, NCAPG, NCOA3, NDC1, NDUFAF4, NHP2, NIFK, NIP7, NMD3, NME1, NOL10, NOL11, NOL6, NOL8, NOLC1, NOP14, NOP16, NOP2, NOP56, NOP58, NPM1, NPM3,
NSUN2, NUCLEOLIN, NUP107, ODC1, PA2G4, PAICS, PAK1IP1, PARP1, PBK, PCNA, PDCD11, PES1, PFAS, PHLDA1, PITRM1, PNO1, PNPT1, POLR1B, POLR1C, POLR1E, POLR1G, POPDC1, PPA1, PPAN, PPAT,
PPIF, PPRC1, PRC1, PRIM1, PRMT1, PRMT3, PRMT5, PRNP, PSAT1, PSMG1, PUM3, PUS1, PUS7, PWP1, PXDN, RACGAP1, RAN, RANBP1, RBM28, RCC1, RCL1, RFC3, RFC4, RIF1, RPF2,
RPP40, RPS24, RRM1, RRM2, RRP12, RRP15, RRP1B, RRP9, RRS1, RSL1D1, RSL24D1, RUVBL1, SDAD1, SEH1L, SERBP1, SERPINB8, SET, SGK1, SLC16A1, SLC3A2, SLC7A1, SLC7A5, SMC2, SMC3, SMC4,
SNRPD1, SPDL1, SRM, SRSF1, SRSF2, SRSF3, SRSF7, SSB, SYNCRIP, TARS1, TCERG1, TCP1, TEX10, TFRC, THBS1, TIPIN, TMPO, TOP1, TOP2A, TPX2, TRAF3, TRIP13, TSR1, TTC27, TTK,
TXNIP, UCK2, UHRF1, URB2, USP1, UTP14A, UTP15, UTP18, UTP20, UTP4, UTP6, VRK1, WDR12, WDR3, WDR36, WDR43, WDR74, WDR75, WDR77, XPO1, XPOT, YARS1, YRDC, ZNHIT6
